GO term: regulation of cell cycle
Species: Mus musculus
Database: Gene Ontology annotations
Description: Any process that modulates the rate or extent of progression through the cell cycle.
Identifier: GO:0051726
Synonyms: cell cycle modulation; cell cycle regulation; control of cell cycle progression; modulation of cell cycle progression; regulation of cell cycle progression; regulation of progression through cell cycle
Parent terms: is a regulation of cellular process
Regulates: regulates cell cycle
Child terms with annotated genes: regulation of mitotic cell cycle (512); regulation of cell cycle process (761); negative regulation of cell cycle (359); positive regulation of cell cycle (362); regulation of meiotic cell cycle (68)
Aspect: biological process
Further genes annotated only to more specific terms: 844
Evidence codes: IBA biological aspect of ancestor; IDA direct assay; IEA electronic annotation; IGI genetic interaction; IMP mutant phenotype; IPI physical interaction; ISO sequence orthology; ISS sequence or structural similarity; NAS non-traceable author statement; TAS traceable author statement

Genes annotated directly (111):
- Fap (fibroblast activation protein): involved in, IDA PMID:15133496
- E2f5 (E2F transcription factor 5): acts upstream of or within, TAS PMID:9553039
- E2f4 (E2F transcription factor 4): acts upstream of or within, TAS PMID:10983977
- Sfpq (splicing factor proline/glutamine rich (polypyrimidine tract binding protein associated)): acts upstream of or within, IMP PMID:20813759
- Mdm2 (MDM2 proto-oncogene): acts upstream of, ISO | involved in, IEA
- Pten (phosphatase and tensin homolog): acts upstream of or within, IGI with Trp53 (occurs in fibroblast) PMID:18332125 | involved in, IBA; IEA
- Cdkn1b (cyclin dependent kinase inhibitor 1B): involved in, IMP (part of negative regulation of cardiac muscle tissue regeneration; occurs in cardiac ventricle) PMID:24380855; IEA; ISO
- Cdkn2a (cyclin dependent kinase inhibitor 2A): acts upstream of or within, IDA PMID:7651726 | involved in, IEA; ISO
- Gadd45g (growth arrest and DNA-damage-inducible 45 gamma): acts upstream of or within, IDA PMID:12124778 | involved in, IEA; IBA
- Per2 (period circadian clock 2): involved in, IMP PMID:24268780
- Cdk4 (cyclin dependent kinase 4): acts upstream of or within, IDA PMID:12588994 | involved in, IEA; ISO
- Bcl2 (B cell leukemia/lymphoma 2): acts upstream of or within, IMP (occurs in epidermal cell; occurs in skin) PMID:10200548
- Ccnl1 (cyclin L1): involved in, NAS PMID:2217177
- Gper1 (G protein-coupled estrogen receptor 1): involved in, IDA PMID:23871778; IBA
- Npm1 (nucleophosmin 1): acts upstream of or within, IMP (occurs in fibroblast) PMID:15485902
- Mbip (MAP3K12 binding inhibitory protein 1): involved in, IMP PMID:19103755; IEA; ISO
- Fgf2 (fibroblast growth factor 2): acts upstream of or within, IDA PMID:9463347
- Tada3 (transcriptional adaptor 3): involved in, IMP PMID:19103755; IEA; ISO
- Lep (leptin): involved in, IDA PMID:16825198; ISS; IEA; ISO
- Kat14 (lysine acetyltransferase 14): involved in, IMP PMID:19103755; IEA; ISO
- Bmal1 (basic helix-loop-helix ARNT like 1): involved in, IMP PMID:24268780
- Slfn1 (schlafen 1): acts upstream of or within, IDA PMID:9846487
- Ccni (cyclin I): acts upstream of or within, TAS PMID:11054536 | involved in, IEA
- Uba3 (ubiquitin-like modifier activating enzyme 3): acts upstream of or within, IMP PMID:11696557
- Cops5 (COP9 signalosome subunit 5): acts upstream of or within, IMP (occurs in early embryonic cell (metazoa); occurs in embryo) PMID:15299027 | involved in, IBA
- Junb (jun B proto-oncogene, AP-1 transcription factor subunit): acts upstream of or within, IDA PMID:11818961 | involved in, IBA
- Birc2 (baculoviral IAP repeat-containing 2): involved in, ISS; IBA; IEA; ISO
- Mir16-1 (microRNA 16-1): acts upstream of or within, IDA PMID:17941951
- Foxe3 (forkhead box E3): involved in, IEA; ISO; ISS PMID:22527307
- Dicer1 (dicer 1, ribonuclease type III): acts upstream of or within, IMP PMID:20708584
- Phactr4 (phosphatase and actin regulator 4): involved in, IMP PMID:17609112
- Nras (Nras proto-oncogene, GTPase): acts upstream of or within, TAS PMID:10498879
- Zfp369 (zinc finger protein 369): acts upstream of or within, IDA PMID:11750124
- Nup214 (nucleoporin 214): acts upstream of or within, IMP (occurs in epiblast cell) PMID:8896451
- Hsp90ab1 (heat shock protein 90 alpha (cytosolic), class B member 1): involved in, ISS; IEA
- Ckap2l (cytoskeleton associated protein 2-like): acts upstream of or within, IDA PMID:24260314
- E2f2 (E2F transcription factor 2): acts upstream of or within, IDA PMID:11095619
- Rb1 (RB transcriptional corepressor 1): acts upstream of or within, IMP PMID:15898111 | involved in, IEA
- Mnt (max binding protein): acts upstream of or within, IMP PMID:12970171
- Trp73 (transformation related protein 73): acts upstream of negative effect, ISO
- Ccnl2 (cyclin L2): involved in, NAS PMID:2217177
- Ppp2ca (protein phosphatase 2 (formerly 2A), catalytic subunit, alpha isoform): acts upstream of or within, TAS PMID:9770493
- Rprm (reprimo, TP53 dependent G2 arrest mediator candidate): acts upstream of or within, IDA PMID:10930422
- Yeats2 (YEATS domain containing 2): involved in, IMP PMID:19103755; IEA; ISO
- Itgb1 (integrin beta 1 (fibronectin receptor beta)): acts upstream of or within, IMP (occurs in chondrocyte) PMID:14522949
- Ccne2 (cyclin E2): acts upstream of or within, IDA PMID:9840927
- Tbrg1 (transforming growth factor beta regulated gene 1): acts upstream of, ISO; ISS PMID:17110379 | involved in, IBA
- Pclaf (PCNA clamp associated factor): involved in, IEA; ISS; ISO
- Kat2a (K(lysine) acetyltransferase 2A): involved in, IMP PMID:19103755; IEA; ISO
- Sfn (stratifin): acts upstream of or within, IDA PMID:10767298
- E2f1 (E2F transcription factor 1): acts upstream of or within, IDA PMID:11095619
- Ccnd2 (cyclin D2): acts upstream of or within, IMP PMID:11809706
- Ccne1 (cyclin E1): acts upstream of or within, IDA PMID:12970171
- Sipa1 (signal-induced proliferation associated gene 1): acts upstream of or within, IDA PMID:7799964
- Fignl1 (fidgetin-like 1): involved in, IMP PMID:20886204
- Tacc3 (transforming, acidic coiled-coil containing protein 3): acts upstream of or within, IGI with Trp53 PMID:11847113
- Foxg1 (forkhead box G1): acts upstream of or within, IDA PMID:22726835
- Ccnd1 (cyclin D1): acts upstream of or within, IDA PMID:11809706; IDA PMID:12588994
- Pou4f1 (POU domain, class 4, transcription factor 1): acts upstream of, IGI with UniProtKB:P04637 PMID:12203124; IGI with UniProtKB:P04637 PMID:12433990 | acts upstream of negative effect, IGI with UniProtKB:O15350 PMID:18421303 | involved in, IMP PMID:17145718
- Rad51d (RAD51 paralog D): acts upstream of or within, IMP PMID:20813759
- Psmg2 (proteasome (prosome, macropain) assembly chaperone 2): acts upstream of or within, IDA PMID:12147697
- Cdkn3 (cyclin dependent kinase inhibitor 3): acts upstream of or within, ISO
- Foxa1 (forkhead box A1): acts upstream of or within, IDA (occurs in liver) PMID:22737085; IMP (occurs in liver) PMID:22737085
- Sgf29 (SAGA complex associated factor 29): involved in, IMP PMID:19103755; IEA; ISO
- Skp2 (S-phase kinase-associated protein 2): acts upstream of or within, IPI with Ccne1 PMID:10790373
- Trp53 (transformation related protein 53): acts upstream of, ISO | acts upstream of or within, IMP PMID:15898111; IGI with Pten (occurs in fibroblast) PMID:18332125 | involved in, IEA; ISO
- Lemd3 (LEM domain containing 3): acts upstream of or within, IMP PMID:19720741
- Hspa8 (heat shock protein family A (Hsp70) member 8): acts upstream of or within, IDA PMID:12588994
- Nanos3 (nanos C2HC-type zinc finger 3): involved in, IDA PMID:18089289
- Pkd2 (polycystin 2, transient receptor potential cation channel): acts upstream of or within, IDA PMID:12007403
- Son (Son DNA binding protein): acts upstream of, ISS; ISO
- Tada2a (transcriptional adaptor 2A): involved in, IMP PMID:19103755; IEA; ISO
- Jun (Jun proto-oncogene, AP-1 transcription factor subunit): acts upstream of or within, IMP PMID:11818961 | involved in, IBA
- Cdk11b (cyclin dependent kinase 11B): involved in, NAS PMID:2217177; IEA
- Cdkn1a (cyclin dependent kinase inhibitor 1A): acts upstream of or within, IDA PMID:12588994 | involved in, IMP (part of negative regulation of cardiac muscle tissue regeneration; occurs in cardiac ventricle) PMID:24380855; IMP PMID:26102367; IEA; ISO
- Cables1 (CDK5 and Abl enzyme substrate 1): acts upstream of or within, TAS PMID:10873625 | involved in, IEA
- Pkd1 (polycystin 1, transient receptor potential channel interacting): acts upstream of or within, IDA PMID:12007403
- Madd (MAP-kinase activating death domain): involved in, IMP PMID:14735464; ISO
- Wfs1 (wolframin ER transmembrane glycoprotein): involved in, NAS PMID:16571599
- Ptprc (protein tyrosine phosphatase receptor type C): involved in, IDA PMID:10970857
- Trnp1 (TMF1-regulated nuclear protein 1): involved in, IMP PMID:16792503
- Myog (myogenin): involved in, IDA PMID:22847234
- Ppp2r5b (protein phosphatase 2, regulatory subunit B', beta): acts upstream of or within, ISO PMID:19029245
- Prkaca (protein kinase, cAMP dependent, catalytic, alpha): involved in, IDA PMID:19223768
- Stat3 (signal transducer and activator of transcription 3): involved in, IDA PMID:16825198; ISS; ISO
- Wnt10b (WNT family member 10B): acts upstream of or within, IDA PMID:19056892
- Tgfb1 (transforming growth factor, beta 1): acts upstream of or within, IDA PMID:19056892
- Dr1 (down-regulator of transcription 1): involved in, IMP PMID:19103755; IEA; ISO
- Zzz3 (zinc finger, ZZ domain containing 3): involved in, IMP PMID:19103755; IEA; ISO
- Bak1 (BCL2-antagonist/killer 1): acts upstream of or within, IGI with Bax (occurs in B cell) PMID:16055554
- Gadd45b (growth arrest and DNA-damage-inducible 45 beta): acts upstream of or within, IDA PMID:12124778 | involved in, IEA; IBA
- Apc (APC, WNT signaling pathway regulator): acts upstream of or within, IMP (occurs in intestine) PMID:8988060
- Gadd45a (growth arrest and DNA-damage-inducible 45 alpha): acts upstream of or within, IDA PMID:12124778 | involved in, IEA; IBA
- Msh2 (mutS homolog 2): acts upstream of or within, IMP PMID:12687013
- Ccnd3 (cyclin D3): acts upstream of or within, IDA PMID:11809706
- Ddias (DNA damage-induced apoptosis suppressor): acts upstream of or within, IDA PMID:17515607
- Gas1 (growth arrest specific 1): acts upstream of or within, TAS PMID:11906213 | involved in, IEA
- Skil (SKI-like proto-oncogene): acts upstream of or within, IMP (occurs in fibroblast) PMID:10811619; IMP (occurs in T cell) PMID:10811619
- Ccng2 (cyclin G2): acts upstream of or within, IDA PMID:12930811 | involved in, IEA
- Evi2b (ecotropic viral integration site 2b): involved in, IMP PMID:28186500
- Bcr (BCR activator of RhoGEF and GTPase): acts upstream of or within, IDA PMID:11809706
- Txlng (taxilin gamma): involved in, IDA PMID:19913514; IBA
- Tsg101 (tumor susceptibility gene 101): acts upstream of or within, IDA PMID:11943869
- Csnk2a2 (casein kinase 2, alpha prime polypeptide): acts upstream of or within, IDA PMID:10094394; IDA PMID:9694889
- Krtap21-1 (keratin associated protein 21-1): acts upstream of or within, IMP PMID:17151017
- Ppm1g (protein phosphatase 1G (formerly 2C), magnesium-dependent, gamma isoform): acts upstream of or within, IDA PMID:9271424 | involved in, IEA
- Abl1 (Abl proto-oncogene 1, non-receptor tyrosine kinase): acts upstream of or within, IDA PMID:11809706
- Bax (BCL2-associated X protein): acts upstream of or within, IGI with Bak1 (occurs in B cell) PMID:16055554
- Btrc (beta-transducin repeat containing protein): acts upstream of or within, IMP PMID:12791266 | involved in, IBA
- Wdr5 (WD repeat domain 5): involved in, IMP PMID:19103755; IEA; ISO
- Trim36 (tripartite motif-containing 36): involved in, IMP PMID:19232519

Genes annotated directly: involved in, IEA (35):
- Cdkl1 (cyclin dependent kinase like 1)
- Cdk12 (cyclin dependent kinase 12)
- Cdk19 (cyclin dependent kinase 19)
- Dot1l (DOT1 like histone lysine methyltransferase)
- Cables2 (CDK5 and Abl enzyme substrate 2)
- Cdk2 (cyclin dependent kinase 2)
- Sin3a (SIN3 transcription regulator family member A)
- Cdkl4 (cyclin dependent kinase like 4)
- Cdk8 (cyclin dependent kinase 8)
- Sin3b (transcriptional regulator, SIN3B (yeast))
- Cdk17 (cyclin dependent kinase 17)
- Cdk14 (cyclin dependent kinase 14)
- Cdkl5 (cyclin dependent kinase like 5)
- Usp16 (ubiquitin specific peptidase 16)
- Mdm4 (MDM4 regulator of p53)
- Cdk20 (cyclin dependent kinase 20)
- Cdk5 (cyclin dependent kinase 5)
- Vrk3 (vaccinia related kinase 3)
- Cdkl3 (cyclin dependent kinase like 3)
- Cdkn1c (cyclin dependent kinase inhibitor 1C)
- Cdk18 (cyclin dependent kinase 18)
- Cdkn2c (cyclin dependent kinase inhibitor 2C)
- Ccng1 (cyclin G1)
- Cdk16 (cyclin dependent kinase 16)
- Rbl1 (RB transcriptional corepressor like 1)
- Kat2b (K(lysine) acetyltransferase 2B)
- Cdk15 (cyclin dependent kinase 15)
- Ccnk (cyclin K)
- Rgcc (regulator of cell cycle)
- Cdkl2 (cyclin dependent kinase like 2)
- Tfdp2 (transcription factor Dp 2)
- Cdk13 (cyclin dependent kinase 13)
- Rbl2 (RB transcriptional corepressor like 2)
- Tfdp1 (transcription factor Dp 1)
- Mok (MOK protein kinase)

Genes annotated directly: involved in, ISS; IEA; ISO (22):
Uhmk1 Pum1 Insm1 Zbtb49 Adarb1 Sirt2 Rack1 Ccnf Rnf112 Bop1 Nupr2 Wdr12 Fzd9 Zfp703 Uhrf2 Bap1 Dab2ip Dtl Nop53 Irf1 Pgcka1 Nf2

Genes annotated directly: involved in, IBA (10):
Birc3 Birc5 Birc7 Cdk7 Csnk2a1 Jund Lin9 Tsc1 Tsc2 Xiap

Genes annotated directly: acts upstream of, ISO (4):
- Brca1 (breast cancer 1, early onset)
- Celf1 (CUGBP, Elav-like family member 1)
- Foxm1 (forkhead box M1)
- Hras (Hras proto-oncogene, GTPase)

Genes annotated directly: involved in, ISO (15):
- Actr5 (ARP5 actin-related protein 5)
- Esx1 (extraembryonic, spermatogenesis, homeobox 1)
- Ino80b (INO80 complex subunit B)
- Ino80e (INO80 complex subunit E)
- Jade2 (jade family PHD finger 2)
- Jade3 (jade family PHD finger 3)
- Mcrs1 (microspherule protein 1)
- Pml (promyelocytic leukemia)
- Prcc (papillary renal cell carcinoma (translocation-associated))
- Rbm38 (RNA binding motif protein 38)
- Ripor2 (RHO family interacting cell polarization regulator 2)
- Smim22 (small integral membrane protein 22)
- Syt13 (synaptotagmin XIII)
- Trrap (transformation/transcription domain-associated protein)
- Uchl5 (ubiquitin carboxyl-terminal esterase L5)

Genes annotated directly: involved in, IEA; ISO (38):
Ing5 Kat5 Mrgbp Actl6a Actb Ruvbl1 Atm Cdk9 Ctbp1 Tardbp Grk5 Ino80d Meaf6 Ino80c Morf4l1 Morf4l2 Khdrbs1 Tfpt Mastl Ep400 Kat7 Dmap1 Epc2 Jade1 Ing4
Inha Mbtd1 Epc1 Prr11 Yeats4 Ing3 Nfrkb Ruvbl2 Vps72 Ino80 Actr8 Brd8 Yy1

Genes annotated directly: involved in, ISS; ISO (5):
Prdm11, Rassf1, Mecom, Ovol2, Pes1

Shown not to apply (1):
Atf5

Complexes and other annotated entities (6):
- GCN5-containing ATAC complex: involved in, IMP PMID:19103755
- Cyclin A2-CDK1 complex: involved in, IEA
- Cyclin L2-CDK11B(p110) complex: involved in, IEA
- Cyclin L1-CDK11B(p110) complex: involved in, IEA
- Cyclin L2-CDK11B(p58) complex: involved in, NAS PMID:2217177
- Cyclin L1-CDK11B(p58) complex: involved in, NAS PMID:2217177
